Organism: Homo sapiens
Source: Human Protein Atlas

Genes (81):
BRICD5, FAM236D, MARK4, NANOGP8, TAB3, SALL4, PRND, TAF7L, NPPB, NUDT11, FATE1, NXF3, HMGN5, DEFB123, OBP2A, SATL1, MMD2, MRO, L3MBTL4, CMTR1, EPPIN, OBP2B, STK11IP, MOV10, ANKRD36B,
MANSC4, KIAA1210, ANKRD18B, FSHR, TMEM278, PABIR3, EDRF1, TRPC5OS, PABIR2, ATXN2, OR10G4, TRIM64B, POMT2, TAF11, SS18, MSGN1, BBX, RAB40AL, ZNF711, RBM41, FAM236C, BCL2L2-PABPN1, LAMA1, MCF2, AMH,
DCBLD2, FAM236A, REEP1, OR8D4, IFI27L1, ZNF793, MTCP1, SEPTIN14, BRWD3, WNK3, RIMS4, TCEAL5, ITFG1, CHODL, ZNF718, HLTF, ZMYM3, RTL9, HPRT1, MTMR4, TAF3, SPDYE18, ATF7IP2, CACNB4, MAGEB1,
FAM133A, DNMT3B, DCAF8L2, TBX22, FBXL19, ZNF518A

Gene class: Single cell expression cluster 43: Sertoli cells - Spermatogenesis microenvironment
